GO term: vitamin D binding
Species: Danio rerio
Database: Gene Ontology annotations
Description: Binding to vitamin D, any of a group of related, fat-soluble compounds that are derived from delta-5,7 steroids and play a central role in calcium metabolism. Specific forms of vitamin D include calciferol (ergocalciferol; vitamin D2) and cholecalciferol (calciol; vitamin D3).
Identifier: GO:0005499
Parent terms: is a steroid binding; is a vitamin binding
Child terms with annotated genes: D3 vitamins binding (1)
Aspect: molecular function
Evidence codes: IBA biological aspect of ancestor; IDA direct assay; IEA electronic annotation

Genes annotated directly (3):
- vdra (vitamin D receptor a): enables, IDA PMID:15225747; IDA PMID:22180837; IDA PMID:28399453; IBA
- gc (GC vitamin D binding protein): enables, IEA; IBA
- vdrb (vitamin D receptor b): enables, IBA
